GO term: sucrose catabolic process
Species: Homo sapiens
Database: Gene Ontology annotations
Description: The chemical reactions and pathways resulting in the breakdown of sucrose, the disaccharide fructofuranosyl-glucopyranoside.
Identifier: GO:0005987
Synonyms: sucrose breakdown; sucrose catabolism; sucrose degradation
Parent terms: is a sucrose metabolic process; is a disaccharide catabolic process
Aspect: biological process
Evidence codes: IDA direct assay

Genes annotated directly (1):
- SI (sucrase-isomaltase): involved in, IDA PMID:27480812
